Organism: Homo sapiens
Source: Gene Ontology annotations
Aspect: molecular function
Evidence codes: IBA biological aspect of ancestor; IDA direct assay; IEA electronic annotation; IMP mutant phenotype; ISS sequence or structural similarity

Genes annotated directly (5):
- ATOX1: enables, IDA PMID:12029094; IBA
- COX11: enables, ISS
- COX17: enables, IMP PMID:19393246; IEA; ISS; IBA
- SCO1 (synthesis of cytochrome C oxidase 1): enables, IEA
- SCO2 (synthesis of cytochrome C oxidase 2): enables, IEA

Further genes annotated to more specific terms (3):
ATP7A, CCS, PARK7

GO term: copper chaperone activity
Directly binding to and delivering copper ions to a target protein.
Identifier: GO:0016531
Synonyms: copper carrier activity
Parent terms: is a metallochaperone activity
Child terms with annotated genes: superoxide dismutase copper chaperone activity (3)
